# WAY-331478

Organism: Homo sapiens
Source: Probes & Drugs

Targets (10):
- AMPC: biochemical pActivity 5.6
- SENP7 (SUMO specific peptidase 7): biochemical pActivity 5.1
- SENP8 (SUMO peptidase family member, NEDD8 specific): biochemical pActivity 4.22
- SENP6 (SUMO specific peptidase 6): biochemical pActivity 4.52
- RAB9A (RAB9A, member RAS oncogene family): biochemical pActivity 5.55
- CASP3 (caspase 3): biochemical pActivity 4.97
- RORC (RAR related orphan receptor C): biochemical pActivity 5.25
- NPC1 (NPC intracellular cholesterol transporter 1): biochemical pActivity 5.55
- SMN1 (survival of motor neuron 1, telomeric): biochemical pActivity 4.9
- TSHR (thyroid stimulating hormone receptor): biochemical pActivity 4.7
